# methscopolamine

Organism: Homo sapiens
Source: DrugCentral

Targets (5):
- CHRM1 (cholinergic receptor muscarinic 1): antagonist; mechanism of action; pKi 9.9; gpcr
- CHRM4 (cholinergic receptor muscarinic 4): pKi 10.01; gpcr
- CHRM3 (cholinergic receptor muscarinic 3): antagonist; mechanism of action; pKi 10.4; gpcr
- CHRM5 (cholinergic receptor muscarinic 5): pKi 9.68; gpcr
- CHRM2 (cholinergic receptor muscarinic 2): pKi 9.82; gpcr
